Disease: Asperger syndrome
Species: Rattus norvegicus
Database: Rat Genome Database disease ontology annotations
Description: An autism spectrum disorder that is characterized by significant difficulties in social interaction, along with restricted and repetitive patterns of behavior and interests. It differs from other autism spectrum disorders by its relative preservation of linguistic and cognitive development.
Identifier: DOID:0050432
Synonyms: Asperger's disease; Asperger's diseases; Asperger's disorder; Asperger's syndrome; Asperger disease; Asperger disorder
Parent terms: is a autism spectrum disorder; is a syndrome
Evidence codes: ISO sequence orthology

Genes annotated directly (4):
- Ptpn11 (protein tyrosine phosphatase, non-receptor type 11): ISO from ClinVar PMID:25741868
- Disc1 (DISC1 scaffold protein): ISO from CTD PMID:17579608 | susceptibility, ISO PMID:18317464
- Slc25a12 (solute carrier family 25 member 12): susceptibility, ISO PMID:24679184
- Slc6a4 (solute carrier family 6 member 4): ISO from CTD PMID:18197083
